Organism: Candidozyma auris
Source: Gene Ontology annotations
Aspect: biological process
Evidence codes: IEA electronic annotation

Genes annotated directly (1):
- CJI97_002182: acts upstream of or within, IEA

GO term: nicotinate nucleotide biosynthetic process
The chemical reactions and pathways resulting in the formation of nicotinamide nucleotides, any nucleotide that contains combined nicotinate (pyridine 3-carboxylic acid).
Identifier: GO:0019357
Synonyms: nicotinate nucleotide anabolism; nicotinate nucleotide biosynthesis; nicotinate nucleotide formation; nicotinate nucleotide synthesis
Parent terms: is a pyridine nucleotide biosynthetic process
